Organism: Homo sapiens
Source: Harmonizome dataset DisGeNET Gene-Disease Associations
Set type: disease
Association: gene-disease associations curated from genetic association studies
Measurement: genetic association by data aggregation from genome-wide association and other genetic association studies

Genes (81):
OTX2, GRK1, PROM1, IL6, CYP3A4, CNNM4, CRX, ATIC, SLC7A14, IQCB1, GNAT2, PTPRC, IRF1, NRL, GUCY2D, PRPH2, IFT140, MYCN, CNTLN, CACNA1F, CLTA, TULP1, ERBB2, TNFRSF8, RPE65,
CXCL8, MITF, AIPL1, MERTK, MEF2C, AHI1, RDH12, NMNAT1, NYX, TUB, CRB2, RHEB, KRT20, SPATA7, CCT2, GRB10, CYP4V2, HEXA, BCL6, GUCA2A, IMPDH1, BEST1, MYO7A, PDE6B, RPGRIP1,
RD3, SLC16A12, RBP3, NUB1, CNGA3, PALS1, GUCA1A, MS4A1, RPE, GFAP, RHO, KCNJ13, SORD, SH2D3A, CRB1, FUT4, CTNNA1, CEP290, OLFM4, DIO3, PCYT1B, NR2E3, RPS19, TUBB4B, TNF,
LRAT, LCA5, CABP4, POC1B, SQSTM1, SLC25A22

Gene list: Amaurosis
Link: https://www.disgenet.org/browser/0/1/0/C1857588
